Organism: Homo sapiens
Source: Gene Ontology annotations
Aspect: molecular function
Evidence codes: IPI physical interaction

Genes annotated directly (1):
- SMAD3 (SMAD family member 3): enables, IPI with UniProtKB:P22199 PMID:12902338

GO term: nuclear mineralocorticoid receptor binding
Binding to a nuclear mineralocorticoid receptor.
Identifier: GO:0031962
Parent terms: is a nuclear receptor binding
